Organism: Drosophila melanogaster
Source: FlyBase phenotype annotations (phenotypic class, or the anatomical structure affected)

Genes whose perturbation gives this phenotype (1):
- Egfr (Epidermal growth factor receptor): Egfr<f7> PMID:28306127; Egfr<top-CA> PMID:28306127

Phenotype: posterior dorsal histoblast nest abdominal 4
Bilaterally-paired histoblast nest found in the epidermis of abdominal segment 4. This nest is found in a posterior dorsal position and contains approximately 6 cells.
Identifier: FBbt:00001813
Parent terms: is a posterior dorsal histoblast nest abdominal; part of larval abdominal segment 4
